Organism: Homo sapiens
Source: Harmonizome dataset DISEASES Text-mining Gene-Disease Association Evidence Scores 2025
Set type: disease
Association: gene-disease associations from automated text-mining of biomedical literature
Measurement: association by text-mining

Genes (99):
AFP CALB2 WT1 KRT7 CEACAM5 CRP INSL3 KRT20 AMH CD34 FLT4 KRT5 PAX8 KLK3 MYOG ALB VEGFC AMHR2 VSX1 SHBG CDY1B PTGER4 ALPP CD99L2 CD99
CD4 KIT NR5A1 MME CDX2 RXFP2 AQP1 DAZ1 SNX24 TNFRSF8 SRY ANOS1 PRL SOX18 TLR2 IL10 COL8A2 VEGFD GNRH1 MDM2 GATA2 MYOD1 IL5 DMRT1 IL6
SYP CDY1 CDY2A CALD1 NCAM1 IFNG POMC CD8A PDPN SAMD9L SALL4 ZEB1 BCL6 AR TNF PECAM1 PAX2 INS THSD1 CKB CKM CHIT1 MYH14 ADGRG7 CKMT2
CKMT1B CATSPER3 ZNF778 SAMD9 IL13 ENO2 YIPF2 ANKRD26 GPT TGFB1 IL4 NFIX B3GLCT CD68 COL4A3 PTPRC CELSR1 IL1B TLR6 CATSPER1 HMGA2 ESR1 CATSPERB IL4R

Set: Hydrocele
